Regulator: PTF1A (pancreas associated transcription factor 1a)
Species: Homo sapiens
Database: RegNetwork

Targets (2):
CEL, TCF12
